Organism: Homo sapiens
Source: Harmonizome dataset TISSUES Text-mining Tissue Protein Expression Evidence Scores
Set type: tissue
Association: protein-tissue associations from automated text-mining of biomedical literature
Measurement: association by text-mining

Genes (105):
- NOTCH1 (notch receptor 1)
- PAX1 (paired box 1)
- TBX15 (T-box transcription factor 15)
- EMX2 (empty spiracles homeobox 2)
- ASB12 (ankyrin repeat and SOCS box containing 12)
- TMCO1 (transmembrane and coiled-coil domains 1)
- ST20 (suppressor of tumorigenicity 20)
- SCUBE3 (signal peptide, CUB domain and EGF like domain containing 3)
- RPS10 (ribosomal protein S10)
- MATN4 (matrilin 4)
- EXT2 (exostosin glycosyltransferase 2)
- SMUG1 (single-strand-selective monofunctional uracil-DNA glycosylase 1)
- TCAP (titin-cap)
- HFM1 (helicase for meiosis 1)
- ALX1 (ALX homeobox 1)
- ESM1 (endothelial cell specific molecule 1)
- UNCX (UNC homeobox)
- ALPP (alkaline phosphatase, placental)
- ACVR1 (activin A receptor type 1)
- PPA1 (inorganic pyrophosphatase 1)
- SVIL (supervillin)
- NUDT3 (nudix hydrolase 3)
- PRKACA (protein kinase cAMP-activated catalytic subunit alpha)
- SRCIN1 (SRC kinase signaling inhibitor 1)
- ALPG (alkaline phosphatase, germ cell)
- ALPL (alkaline phosphatase, biomineralization associated)
- NCOA1 (nuclear receptor coactivator 1)
- CPZ (carboxypeptidase Z)
- MAPK1IP1L (mitogen-activated protein kinase 1 interacting protein 1 like)
- LMX1B (LIM homeobox transcription factor 1 beta)
- NYX (nyctalopin)
- PACSIN1 (protein kinase C and casein kinase substrate in neurons 1)
- MESP2 (mesoderm posterior bHLH transcription factor 2)
- CHRDL2 (chordin like 2)
- FAM120A (family with sequence similarity 120 member A)
- ENO2 (enolase 2)
- EXT1 (exostosin glycosyltransferase 1)
- PAX3 (paired box 3)
- MORF4 (mortality factor 4 (pseudogene))
- ALX4 (ALX homeobox 4)
- CD99 (CD99 molecule (Xg blood group))
- RARA (retinoic acid receptor alpha)
- SS18 (SS18 subunit of BAF chromatin remodeling complex)
- HMGA1 (high mobility group AT-hook 1)
- HOXC6 (homeobox C6)
- TEF (TEF transcription factor, PAR bZIP family member)
- ELOVL2 (ELOVL fatty acid elongase 2)
- MESP1 (mesoderm posterior bHLH transcription factor 1)
- NDUFB8 (NADH:ubiquinone oxidoreductase subunit B8)
- TBX18 (T-box transcription factor 18)
- RFC1 (replication factor C subunit 1)
- LAX1 (lymphocyte transmembrane adaptor 1)
- CARD16 (caspase recruitment domain family member 16)
- ATP2C1 (ATPase secretory pathway Ca2+ transporting 1)
- UBAP1 (ubiquitin associated protein 1)
- TDG (thymine DNA glycosylase)
- AMER1 (APC membrane recruitment protein 1)
- MEGF6 (multiple EGF like domains 6)
- TSKU (tsukushi, small leucine rich proteoglycan)
- EED (embryonic ectoderm development)
- PGRMC1 (progesterone receptor membrane component 1)
- SPDEF (SAM pointed domain containing ETS transcription factor)
- CKAP2 (cytoskeleton associated protein 2)
- HOXA5 (homeobox A5)
- SOX9 (SRY-box transcription factor 9)
- OMD (osteomodulin)
- KNTC1 (kinetochore associated 1)
- ASRGL1 (asparaginase and isoaspartyl peptidase 1)
- FLI1 (Fli-1 proto-oncogene, ETS transcription factor)
- GH2 (growth hormone 2)
- YIPF1 (Yip1 domain family member 1)
- PAX9 (paired box 9)
- IFITM2 (interferon induced transmembrane protein 2)
- BMP2K (BMP2 inducible kinase)
- SH3BP5 (SH3 domain binding protein 5)
- CLEC2A (C-type lectin domain family 2 member A)
- IDS (iduronate 2-sulfatase)
- MX2 (MX dynamin like GTPase 2)
- DCLK3 (doublecortin like kinase 3)
- CDX1 (caudal type homeobox 1)
- SPARC (secreted protein acidic and cysteine rich)
- WNT7A (Wnt family member 7A)
- CGA (glycoprotein hormones, alpha polypeptide)
- PBX1 (PBX homeobox 1)
- EWSR1 (EWS RNA binding protein 1)
- NOCT (nocturnin)
- SALL4 (spalt like transcription factor 4)
- KLK4 (kallikrein related peptidase 4)
- ZFPM1 (zinc finger protein, FOG family member 1)
- GRM4 (glutamate metabotropic receptor 4)
- HEY1 (hes related family bHLH transcription factor with YRPW motif 1)
- TBX5 (T-box transcription factor 5)
- FMOD (fibromodulin)
- VEGFC (vascular endothelial growth factor C)
- PRSS21 (serine protease 21)
- FGFR1 (fibroblast growth factor receptor 1)
- PIK3C2A (phosphatidylinositol-4-phosphate 3-kinase catalytic subunit type 2 alpha)
- EPGN (epithelial mitogen)
- GLI3 (GLI family zinc finger 3)
- NDUFA5 (NADH:ubiquinone oxidoreductase subunit A5)
- PRKAR1A (protein kinase cAMP-dependent type I regulatory subunit alpha)
- TWIST1 (twist family bHLH transcription factor 1)
- PMP22 (peripheral myelin protein 22)
- UBE2K (ubiquitin conjugating enzyme E2 K)
- ACTA1 (actin alpha 1, skeletal muscle)

Gene set: scapula
Either of a pair of large triangular bones lying one in each dorsal lateral scapula: part of the thorax, being the principal bone of the corresponding half of the shoulder girdle, and articulating with the corresponding clavicle or coracoid. (BRENDA Tissue and Enzyme Source Ontology, BTO_0001218)
